# endometritis

Organism: Rattus norvegicus
Source: Alliance of Genome Resources disease annotations
Evidence codes: IEP expression pattern

An endometrial disease that is characterized by inflammation of the endometrium.

Associated genes (5):
- Casp3 (caspase 3): marker, IEP PMID:26920733
- Casp6 (caspase 6): marker, IEP PMID:26920733
- Casp7 (caspase 7): marker, IEP PMID:26920733
- Casp9 (caspase 9): marker, IEP PMID:26920733
- Il1a (interleukin 1 alpha): marker, IEP PMID:25330821

Identifier: DOID:1002
Synonyms: endomyometritis
Parent terms: is a pelvic inflammatory disease; is a endometrial disease; is a uterine disease
